GO term: kynurenine 3-monooxygenase activity
Species: Caenorhabditis elegans
Database: Gene Ontology annotations
Description: Catalysis of the reaction: L-kynurenine + H+ + NADPH + O2 = 3-hydroxy-L-kynurenine + H2O + NADP+.
Identifier: GO:0004502
Synonyms: kynurenine 3-hydroxylase activity
Parent terms: is a oxidoreductase activity, acting on paired donors, with incorporation or reduction of molecular oxygen, NAD(P)H as one donor, and incorporation of one atom of oxygen
Aspect: molecular function
Evidence codes: IBA biological aspect of ancestor; IEA electronic annotation; ISS sequence or structural similarity

Genes annotated directly (2):
- kmo-1 (Kynurenine 3-monooxygenase): enables, IEA; ISS; IBA
- kmo-2 (FAD-binding domain-containing protein): enables, IBA
